REACTOME_MISCELLANEOUS_TRANSPORT_AND_BINDING_EVENTS
Mus musculus, MSigDB 2026.2.Mm, Reactome pathways

Miscellaneous transport and binding events

Exact source: R-MMU-5223345

Members (29):
- Dmtn (dematin actin binding protein)
- Nipal4 (NIPA-like domain containing 4)
- Add1 (adducin 1)
- Nipa1 (non imprinted in Prader-Willi/Angelman syndrome 1 homolog (human))
- Magt1 (magnesium transporter 1)
- Ctns (cystinosis, nephropathic)
- Lrrc8c (leucine rich repeat containing 8 family, member C)
- Slc66a1 (solute carrier family 66 member 1)
- Tusc3 (tumor suppressor candidate 3)
- Lrrc8a (leucine rich repeat containing 8A VRAC subunit A)
- Nipa2 (non imprinted in Prader-Willi/Angelman syndrome 2 homolog (human))
- Nipal3 (NIPA-like domain containing 3)
- Lrrc8b (leucine rich repeat containing 8 family, member B)
- Lrrc8e (leucine rich repeat containing 8 family, member E)
- Rhag (Rh associated glycoprotein)
- Lrrc8d (leucine rich repeat containing 8D)
- Add3 (adducin 3)
- Gm28035 (predicted gene, 28035)
- Rhbg (Rh family B glycoprotein)
- Add2 (adducin 2)
- Nipal1 (NIPA-like domain containing 1)
- Rhcg (Rh family C glycoprotein)
- Azgp1 (alpha-2-glycoprotein 1, zinc)
- Pip (prolactin induced protein)
- Nipal2 (NIPA-like domain containing 2)
- Csn1s1 (casein alpha s1)
- Csn3 (casein kappa)
- Ank (progressive ankylosis)
- Mrs2 (MRS2 magnesium transporter)
